Disease: immunodeficiency 40
Species: Danio rerio
Database: Alliance of Genome Resources disease annotations
Description: A combined T cell and B cell immunodeficiency characterized by reduced T-cell number and function, with variable defects in B-cell and NK-cell function resulting in onset in early childhood of invasive bacterial and viral infections that has material basis in homozygous or compound heterozygous mutation in the DOCK2 gene on chromosome 5q35.1.
Identifier: DOID:0111951
Synonyms: DOCK2 deficiency; IMD40
Parent terms: is a autosomal recessive disease; is a combined T cell and B cell immunodeficiency
Evidence codes: IEA electronic annotation

Associated genes (1):
- dock2 (dedicator of cytokinesis 2): implicated via orthology, IEA based on DOCK2 (Hsa)
